inviable branched, curved, elongated vegetative cell
Schizosaccharomyces pombe, PomBase single-locus phenotype annotations

A cell morphology phenotype observed in the vegetative growth phase of the life cycle in which a cell is inviable, branched, septated, elongated, and is curved along the long axis.

Identifier: FYPO:0002463
Synonyms: inviable branched curved cell; inviable branched, curved cell during vegetative growth; inviable branched, curved septated cell; inviable branched, curved vegetative cell; inviable branched, curved, elongated cell during vegetative growth; inviable branched, elongated, curved septated cell
Parent terms: is a inviable curved septated vegetative cell; is a inviable curved elongated vegetative cell; is a inviable branched, elongated vegetative cell

Genes whose perturbation gives this phenotype (7):
- alp11 (tubulin-specific chaperone cofactor B): alp11delta (deletion, microscopy) PMID:23697806
- mcs2 (transcription factor TFIIH complex cyclin Mcs2): mcs2delta (deletion, microscopy) PMID:23697806
- med7 (mediator complex subunit Med7): med7delta (deletion, microscopy) PMID:23697806
- med9 (protein Med9): med9delta (deletion, microscopy) PMID:23697806
- mtr10 (karyopherin Mtr10): mtr10delta (deletion, microscopy) PMID:23697806
- srb6 (mediator complex subunit Med22): srb6delta (deletion, microscopy) PMID:23697806
- srb7 (mediator complex subunit Med21): srb7delta (deletion, microscopy) PMID:23697806
